# dinucleotide insertion or deletion binding

Organism: Gallus gallus
Source: Gene Ontology annotations
Aspect: molecular function
Evidence codes: IEA electronic annotation

Binding to a double-stranded DNA region containing a dinucleotide insertion or deletion.

Genes annotated directly (3):
- MSH3 (mutS homolog 3): contributes to, IEA
- PCNA (proliferating cell nuclear antigen): enables, IEA
- MSH2 (mutS homolog 2): contributes to, IEA

Identifier: GO:0032139
Parent terms: is a DNA insertion or deletion binding
Child terms with annotated genes: dinucleotide repeat insertion binding (2)
